Disease: oculopharyngodistal myopathy 2
Species: Mus musculus
Database: Alliance of Genome Resources disease annotations
Description: An oculopharyngodistal myopathy that is characterized by onset of distal muscle weakness, mainly of the lower limbs, and/or ophthalmoplegia in the second or third decades of life, and that has material basis in heterozygous trinucleotide repeat expansion (GGC(n)) in the 5-prime untranslated region (UTR) of the GIPC1 gene on chromosome 19p13.
Identifier: DOID:0081298
Synonyms: GIPC1-RELATED CONDITION; OPDM2
Parent terms: is a autosomal dominant disease; is a oculopharyngodistal myopathy
Evidence codes: IEA electronic annotation

Associated genes (1):
- Gipc1 (GIPC PDZ domain containing family, member 1): implicated via orthology, IEA based on GIPC1 (Hsa)
